ZNF385D (zinc finger protein 385D)
Homo sapiens, ChEA3 tissue library, fibroblast

Content: genes co-expressed with the factor in samples of this tissue

Co-expressed genes (300):
ZBTB20, SNAP91, LRRC4C, SLITRK1, FOXK1, CACNA1A, CADPS, RP11-44M6.3, MGAT4C, HTATSF1P1, NCAM1, RSKR, FAM234B, RAPGEF4, CD226, SPATA4, ARHGEF26, RSRC1, SNAP25, KLHL30, HOMER2, RIMBP2, CTD-2299E8.1, AC000367.1, NCOA1,
ADGRB3, BTBD7P1, GRIA2, FILIP1, ZC2HC1C, FBXL17, LYPD4, IGF1, OR7E126P, TNRC6B, KIF5C, NOL4, SLC35F1, NOG, MOGAT3, SHROOM1, DCLK1, NCAM2, EMX2, CNTN1, RP11-334E6.2, SYNE1, PRCP, CSRNP3, CDK5R2,
U2AF1L4, GPRIN3, THSD7A, KHDRBS2, TTBK1, ITPRIPL1, STK31, GPC5, ZNF397, PLD5, DNASE1, EEF1A1P31, SYP, FOXO6, LLNLF-187D8.1, AMER3, GJD2, GRM5, SLC26A4, SPATA17, RNF122, TRIM72, TNFRSF25, ZDHHC15, ZNF280B,
RRAGD, SLC4A10, CACNA1E, CYFIP2, GDPGP1, SDC3, SLITRK4, GDF11, MIX23, CACNA1D, PDE11A, DLX2, PCSK1N, RP1-34L19.1, RAB12, CFAP157, DUSP26, RP11-111M22.2, ABCD2, SCN2B, RP3-455H14.1, ERBB3, PER2, CCNL1, PPIL6,
PIK3R1, ZNF268, MTCL3, MYT1L, RBFOX3, LRP1B, CHD5, DLX1, CPNE4, FGF12, LMO3, ZNF320, DPP6, PPFIA2, TMOD2, NRXN2, LANCL3, HNRNPA1P40, RGS9, FBXO21, CELF3, HS6ST3, EFR3B, LIPH, MARVELD3,
ATRNL1, SRGAP3, ZSWIM1, HLF, SULT1A1, PCDH17, RARB, FAM184B, ANK2, NBEA, IL5RA, LNX1, STRIP2, TRIM9, ZNF891, AC091493.1, OLFM3, RP11-451G4.2, C16orf54, SCUBE1, KIDINS220, STMN4, BAP1, TTC39C, PTAFR,
FCGR2A, PIGX, DLG2, TIPE1, LRRC37A, ZNG1E, ARID3A, MIA2, USF1, NPAS3, SUZ12P1, XKR4, CRY2, BRINP1, THRB, PIAS2, ITM2A, HNRNPA1P54, TSHZ2, BRINP2, CNKSR2, REEP1, BPNT1, GPR83, TMEM100,
SSH1, CDKL1, CLCN4, RP5-994D16.11, TRIM41, FAT3, CAMK4, ANKRD13D, SLC29A4, METTL16, STAG2, DAAM1, PPM1N, HAND2, GPLD1, CEP85L, ELAVL4, RP11-503N18.5, RUFY3, BCL2L1, BRINP3, TIMM50, DRD2, SAMD12, CASZ1,
KBTBD11, SPTBN4, SBF2, APC, SFI1, PODXL2, MTHFD2P1, SCAMP5, RRN3P3, HDHD3, DNM3, DUSP8, BCDIN3D, PHYHIPL, ZNF333, HNRNPKP5, GCNT3, SLC41A2, VPS41, ACVR2A, KCNJ3, DCUN1D3, HIF3A, NRSN1, ZNF578,
RIPOR2, KXD1, FAM110B, SIAH3, HMGN1P14, DOK6, DCLRE1C, HNRNPA1P53, AC012078.2, ANO5, KRTAP5-2, PDZD8, COMMD4, R3HDM2P1, MGA, ZNF66, NSG2, ADNP, DOCK3, ZNF414, NRXN1, INSYN1, CD3G, FAM13C, KIAA1210,
SCYL3, RALYL, GPR35, PGBD4, KIF1B, SLC25A48, MRPS23, CLASP2, SLITRK5, THAP5, RHD, SCRT1, SLC23A2, PCDH9, RAB2B, FBXW7, KBTBD7, CADM2, DYNC1I1, RP11-154D6.2, MAP3K10, SYT1, UBBP3, RPSAP48, PCDHB1,
LTB4R, DOK2, PHF24, EYA1, KLLN, ZNF652, APBB1, TRIL, TULP4, AP3B2, HERC1, OR7K1P, MDGA2, PRRT2, GABBR2, RP4-569D19.5, XPR1, MPZL3, KCNMB1, SHOX, MAST4, COL25A1, LGI1, CPE, RAB3A
